Other specified diseases of hair and hair follicles
Homo sapiens, Enrichr library PheWeb 2019

Set type: genes mapped to variants associated with a trait
Resource: http://pheweb.sph.umich.edu/

Genes (26):
HTR7, LAMA1, ZNF385D, DCC, KCNJ2, RBFOX1, HS3ST1, ABLIM3, ACKR3, NPEPL1, PRR5L, TMEM135, DAB1, CDH18, FBXO33, TRAV20, MAT2B, CNTN4, ARL15, CLASP2, SERTAD2, BNIP3, SLC44A5, HK1, PLA2G4A,
TFAP2C
